# SLC9A6

Organism: Homo sapiens
Source: miEAA, NPInter mature

microRNAs (113):
- hsa-miR-103a-2-5p
- hsa-miR-107
- hsa-miR-10b-3p
- hsa-miR-1179
- hsa-miR-1182
- hsa-miR-125a-3p
- hsa-miR-1264
- hsa-miR-1276
- hsa-miR-1283
- hsa-miR-1284
- hsa-miR-1305
- hsa-miR-138-2-3p
- hsa-miR-141-3p
- hsa-miR-142-3p
- hsa-miR-1468-5p
- hsa-miR-15a-3p
- hsa-miR-15b-3p
- hsa-miR-16-1-3p
- hsa-miR-181a-3p
- hsa-miR-181b-5p
- hsa-miR-181c-3p
- hsa-miR-181d-5p
- hsa-miR-1912-3p
- hsa-miR-195-3p
- hsa-miR-196a-3p
- hsa-miR-196b-3p
- hsa-miR-19a-3p
- hsa-miR-19b-1-5p
- hsa-miR-200a-3p
- hsa-miR-21-3p
- hsa-miR-2278
- hsa-miR-23b-3p
- hsa-miR-302b-3p
- hsa-miR-302c-3p
- hsa-miR-302d-3p
- hsa-miR-31-3p
- hsa-miR-31-5p
- hsa-miR-3120-3p
- hsa-miR-3121-3p
- hsa-miR-3126-3p
- hsa-miR-3168
- hsa-miR-3174
- hsa-miR-3186-3p
- hsa-miR-331-3p
- hsa-miR-335-3p
- hsa-miR-340-3p
- hsa-miR-34b-3p
- hsa-miR-34c-3p
- hsa-miR-361-3p
- hsa-miR-365a-3p
- hsa-miR-374a-3p
- hsa-miR-378b
- hsa-miR-378c
- hsa-miR-384
- hsa-miR-410-3p
- hsa-miR-412-3p
- hsa-miR-424-3p
- hsa-miR-425-3p
- hsa-miR-4262
- hsa-miR-4277
- hsa-miR-4303
- hsa-miR-4310
- hsa-miR-4317
- hsa-miR-4328
- hsa-miR-455-3p
- hsa-miR-466
- hsa-miR-496
- hsa-miR-497-3p
- hsa-miR-499a-3p
- hsa-miR-503-5p
- hsa-miR-508-3p
- hsa-miR-513a-3p
- hsa-miR-518a-3p
- hsa-miR-520a-3p
- hsa-miR-520d-3p
- hsa-miR-524-3p
- hsa-miR-525-3p
- hsa-miR-527
- hsa-miR-542-3p
- hsa-miR-544a
- hsa-miR-545-3p
- hsa-miR-548a-5p
- hsa-miR-548b-3p
- hsa-miR-548c-3p
- hsa-miR-548d-3p
- hsa-miR-548h-5p
- hsa-miR-548i
- hsa-miR-548j-5p
- hsa-miR-548k
- hsa-miR-548l
- hsa-miR-548n
- hsa-miR-548t-5p
- hsa-miR-548w
- hsa-miR-548x-3p
- hsa-miR-551b-3p
- hsa-miR-559
- hsa-miR-569
- hsa-miR-570-3p
- hsa-miR-577
- hsa-miR-590-3p
- hsa-miR-596
- hsa-miR-641
- hsa-miR-646
- hsa-miR-647
- hsa-miR-655-3p
- hsa-miR-6838-5p
- hsa-miR-7-1-3p
- hsa-miR-7-2-3p
- hsa-miR-708-3p
- hsa-miR-764
- hsa-miR-888-3p
- hsa-miR-93-3p
- hsa-miR-98-5p
